# ZNF813 (zinc finger protein 813)

Organism: Homo sapiens
Source: ChEA3 tissue library, other lower GI
Content: genes co-expressed with the factor in samples of this tissue

Co-expressed genes (300):
RCAN3, NSUN3, ZNF675, ZNF816, VDAC1P8, ROCK1, BCLAF3, DENND6A, EPB41L4A, ZNF525, TMEM209, SHQ1, ZNF891, ZNF470, THUMPD3, ZNF702P, ZNF345, SMURF2, ZNF468, MMAA, HEATR3, HYCC2, CEP152, FSD2, ALKAL2,
SIAH1, WDR89, ZNF605, KLRA1P, SLC38A6, ZNF765, ZNF845, TMF1, ZNF761, ZNF404, ALG10, LRP2BP, ZNF137P, METTL15, ANKRD18EP, ZNF23, TPTE2P2, CCSAP, ZNF549, MOSMO, RP5-1173I20.1, OBI1, OR2C3, PGGT1B, ATP6AP1L,
ZNF197, ADCY10P1, CREB1, ZNF518A, ZNF28, ZNF596, RP11-159D12.5, XX-CR54.1, TEX21P, CFAP92, IFT70A, DPY19L4, IFT70B, ARK2N, FBXL13, RXYLT1, ALG1L2, TMOD3, INO80D, GNPNAT1, LMLN, SYNJ2BP, SNX16, ZNF883, ERCC8,
DPY19L2P2, ZNF529, ZNF256, ZNF701, SLC35A3, NSUN6, LDHAL6FP, RP11-204M4.2, PLGLB1, ACBD3, CA5B, GAN, LRRC37A6P, DONSON, RP11-504P24.3, TAOK1, BEND3P1, ZNF550, CC2D2B, USP3, RP11-1023L17.1, RAB40A, CCT6A3P, CHRNA5, DNAL1,
DMAC2L, CROCCP3, ZNF154, SEPTIN14P19, MTERF1, ROCK1P1, GNRHR, KLRC4-KLRK1, ZNF812P, ZNF718, RBMXL1, FAM231D, CTD-2083E4.5, RP11-496H1.1, ZNF322, FRRS1L, SLC30A5, RP11-266K4.1, RP11-308D16.2, CTTNBP2NL, UBE2Q2P1, CR848007.2, CTD-2331H12.8, CASP8AP2, RP5-1021I20.4,
MRPS31P5, SPPL2A, NSD3, MRPS31P4, TMEM260, RMDN2, CTDSPL2, USP49, ORC3, KLHL8, RAB28P5, SLC35G2, HDX, STK4, FAM149B1, PRPF18, WRN, ZC3H12B, ZNF267, LRRC8B, ANKRD20A19P, RPS6KB1, SMAD1, ZNF566, TLCD4-RWDD3,
BMS1P22, RP11-815J4.6, DISC1, ZNF268, PAQR5, ANKRD20A17P, LRIG2, LL22NC03-80A10.6, SNAPC1, RP11-160C18.2, ARHGAP42, ZNF573, WEE2, LASP1NB, TIAM1, TRIM52, SUGT1, C5orf34, SNX18P3, AC007875.2, CTD-2245F17.3, ERLEC1P1, ANKRD6, ZNF485, C3orf38,
MOB1A, AKTIP, NDUFV2P1, KRTAP5-11, CSNK1A1, FAM47E, AC009120.3, ANKRD18DP, TPTEP1, RP11-345P4.6, RFESD, ZNF614, ZNF432, RP11-526A4.1, THAP9, RP11-335G20.7, CSNK1G1, RAB21, IQCH, SLC9A7, EPC1, CTC-459F4.6, RP11-726G1.1, LRRC37BP1, SEC22B,
UTS2B, LLPH, ZC3H6, GXYLT1P4, ZNF141, CEP164P1, RAD17, PPP3CC, RP11-611O2.3, UBE2Q2P2, SLC25A16, ZNF440, KLHL42, RNF2, USP8, BMS1P10, IMPA1, LRRC7, ZNF546, ZNF808, OSGEPL1, ZNF19, STK31, RP11-481A20.10, SCAMP1,
ARHGAP11B, OVOS2P, P2RY1, RRN3P1, ZFP90, ZNF816-ZNF321P, ERCC4, CDC14B, CFAP47, AC098826.5, MDM2, RP11-381O7.3, MED6, SUGT1P3, ZNF43, C12orf60, CCDC91, CSNK1A1P1, SLCO5A1, EFCAB13, UPP2, B4GALT6, RP11-814E24.3, OFCC1, FAR2P4,
SMIM14, HLA-L, ARAP2, RAB11FIP2, TAF1A, KLRK1, SLC6A17, CD96, ZNF708, GOLM2, DUSP19, OR7E47P, GUSBP1, NVL, GCSHP5, STAT4, Z97634.3, CTD-2104P17.1, RPS3AP46, GRPEL2, TMEM62, SRD5A2, ZNF737, ITPRIPL2, NUDT3,
FAM91A1, ZNF626, THSD1, ZNF431, TMEM128, USP6NL, ZNF140, MINDY2, GTF2IP12, RGPD2, NKAPP1, METTL6, HNRNPU, AC007326.1, RASGRP1, MRPL42, HAUS3, NBEAP3, BMS1P1, EIF2AK3, ACSBG1, PFN1P2, DNAJB14, C2orf69, RAD9B
